Organism: Homo sapiens
Source: Enrichr library BioPlex 2017
Set type: proteins that physically interact with the named protein or belong to its complex
Resource: http://bioplex.hms.harvard.edu/

Genes (22):
ARHGAP17, AZIN1, CCDC83, COG6, DTNBP1, EXOC3, KIF2B, KIF5A, KIF5B, KIF5C, KLC2, KLC3, KLC4, KPTN, MYCL, RABEP2, SNAPIN, SYNE4, TRAK2, TRIP6, TRPC4AP, USF1

Gene set: KLC1
